PIK3CD
Homo sapiens, miEAA, NPInter mature

microRNAs (8):
hsa-miR-433-3p, hsa-miR-182-3p, hsa-miR-10b-3p, hsa-miR-148a-3p, hsa-miR-148b-3p, hsa-miR-576-3p, hsa-miR-142-3p, hsa-miR-187-3p
